# FG syndrome

Organism: Homo sapiens
Source: Alliance of Genome Resources disease annotations
Evidence codes: IAGP association of genotype and phenotype

A syndrome characterized by retardation, hyperactivity, hypotonia, broad thumbs, big first toes and a characteristic facial appearance including macrocephaly and has an X-linked recessive inheritance pattern.

Associated genes (2):
- CASK (calcium/calmodulin dependent serine protein kinase): implicated, IAGP PMID:19200522
- MED12 (mediator complex subunit 12): implicated, IAGP PMID:17334363; IAGP PMID:20507344

Identifier: DOID:14711
Synonyms: FGS; Keller syndrome; OKS; Opitz-Kaveggia syndrome
Parent terms: is a X-linked recessive disease; is a imperforate anus; is a syndrome; is a Constipation; is a Agenesis of Corpus Callosum; is a Muscle Hypotonia; is a X-Linked Intellectual Developmental Disorders
